Organism: Homo sapiens
Source: Enrichr library Achilles fitness
Set type: genes whose shRNA knockdown changes the fitness of a cancer cell line more than in other lines
Resource: http://www.broadinstitute.org/achilles

Fitness increased (106):
AADAC ABO ABR ADAM22 AFF4 AGBL2 AKNA ANAPC16 ARF4 ATP10A ATP8B1 BAG4 CCR8 CDH3 CDKL1 CHEK2 CIRSR CSF1 CYP2R1 DCTN4 DGCR2 DMRT3 EBF1 EED FBN2
FGF3 FGFR3 FUS GABBR2 GLRX2 GNA11 GPR143 GZMH HNRNPA1L2 HNRNPLL HSD17B1 HTR6 IARS2 IFT54 IGF1 IRF8 KPNA3 KRT6A MAPK13 MBL2 MBNL1 MFHAS1 MICU1 MKRN1 MMP28
MTM1 NAPG NDC1 NDUFAB1 NUP54 NUP58 OGFR PARP10 PAWR PDF PDILT PEX11B PGF PGM3 PLA2G6 PLAAT1 PLCB3 POU5F1 POU5F1B PPFIA3 PPP3CA PSMB5 QKI RARS1 RBBP7
RBM5 RBM8A RIPK1 RNF34 RNPEP SATL1 SERPINB12 SLC12A5 SLC16A4 SMS SNRPD1 SPEN SPINK6 SRSF7 TAS2R5 THBS1 TMEM14A TPM2 TPO TSLP UGT1A1 WIF1 ZEB2 ZNF141 ZNF253
ZNF43 ZNF493 ZNF600 ZNF676 ZNF729 ZNF737

Fitness decreased (125):
- CTNNB1 (catenin beta 1)
- HNRNPA2B1 (heterogeneous nuclear ribonucleoprotein A2/B1)
- TFRC (transferrin receptor)
- NDUFS1 (NADH:ubiquinone oxidoreductase core subunit S1)
- GSTP1 (glutathione S-transferase pi 1)
- ORAI2 (ORAI calcium release-activated calcium modulator 2)
- CENPU (centromere protein U)
- SSBP2 (single stranded DNA binding protein 2)
- GUCY1A2 (guanylate cyclase 1 soluble subunit alpha 2)
- RHAG (Rh associated glycoprotein)
- PCSK4 (proprotein convertase subtilisin/kexin type 4)
- TFCP2L1 (transcription factor CP2 like 1)
- ARID1A (AT-rich interaction domain 1A)
- NAA25 (N-alpha-acetyltransferase 25, NatB auxiliary subunit)
- IRF2BP2 (interferon regulatory factor 2 binding protein 2)
- RNF168 (ring finger protein 168)
- MED30 (mediator complex subunit 30)
- DEFB4A (defensin beta 4A)
- LTB4R (leukotriene B4 receptor)
- USP7 (ubiquitin specific peptidase 7)
- SHLD2P1 (shieldin complex subunit 2 pseudogene 1)
- NELFE (negative elongation factor complex member E)
- ZMIZ1 (zinc finger MIZ-type containing 1)
- AP2S1 (adaptor related protein complex 2 subunit sigma 1)
- CLSTN2 (calsyntenin 2)
- RAB10 (RAB10, member RAS oncogene family)
- RNF138 (ring finger protein 138)
- H4C12 (H4 clustered histone 12)
- YWHAB (tyrosine 3-monooxygenase/tryptophan 5-monooxygenase activation protein beta)
- MAN2B2 (mannosidase alpha class 2B member 2)
- ECH1 (enoyl-CoA hydratase 1)
- TFAP4 (transcription factor AP-4)
- ATP6V1B2 (ATPase H+ transporting V1 subunit B2)
- ACP7 (acid phosphatase 7, tartrate resistant (putative))
- HSDL2 (hydroxysteroid dehydrogenase like 2)
- MIF (macrophage migration inhibitory factor)
- MLEC (malectin)
- YES1 (YES proto-oncogene 1, Src family tyrosine kinase)
- IRF4 (interferon regulatory factor 4)
- ABCA7 (ATP binding cassette subfamily A member 7)
- MED12 (mediator complex subunit 12)
- OR1S1 (olfactory receptor family 1 subfamily S member 1)
- MPG (N-methylpurine DNA glycosylase)
- HRK (harakiri, BCL2 interacting protein)
- POLE (DNA polymerase epsilon, catalytic subunit)
- TBX3 (T-box transcription factor 3)
- DCHS1 (dachsous cadherin-related 1)
- BCL2L1 (BCL2 like 1)
- CENPN (centromere protein N)
- H3C7 (H3 clustered histone 7)
- H4C11 (H4 clustered histone 11)
- SLC7A1 (solute carrier family 7 member 1)
- TRPM5 (transient receptor potential cation channel subfamily M member 5)
- IQGAP1 (IQ motif containing GTPase activating protein 1)
- MTHFD1 (methylenetetrahydrofolate dehydrogenase, cyclohydrolase and formyltetrahydrofolate synthetase 1)
- AFF1 (ALF transcription elongation factor 1)
- ADSL (adenylosuccinate lyase)
- TSC1 (TSC complex subunit 1)
- LPAR4 (lysophosphatidic acid receptor 4)
- SPOCK3 (SPARC (osteonectin), cwcv and kazal like domains proteoglycan 3)
- CAPN11 (calpain 11)
- AGPAT5 (1-acylglycerol-3-phosphate O-acyltransferase 5)
- HSPA8 (heat shock protein family A (Hsp70) member 8)
- PDCD1 (programmed cell death 1)
- RASGRP2 (RAS guanyl releasing protein 2)
- HEXD-IT1 (HEXD intronic transcript 1)
- EIF4G1 (eukaryotic translation initiation factor 4 gamma 1)
- TCEA3 (transcription elongation factor A3)
- GBX1 (gastrulation brain homeobox 1)
- ERBIN (erbb2 interacting protein)
- SRPRB (SRP receptor subunit beta)
- OR1N2 (olfactory receptor family 1 subfamily N member 2)
- COPB2 (coat protein complex I subunit beta 2)
- GATA6 (GATA binding protein 6)
- AIPL1 (AIP like 1 HSP90 co-chaperone)
- TRIM43 (tripartite motif containing 43)
- HSPA2 (heat shock protein family A (Hsp70) member 2)
- KRT1 (keratin 1)
- SKA2 (spindle and kinetochore associated complex subunit 2)
- STX4 (syntaxin 4)
- ZKSCAN4 (zinc finger with KRAB and SCAN domains 4)
- PSMA7 (proteasome 20S subunit alpha 7)
- SHLD2 (shieldin complex subunit 2)
- CPLANE2 (ciliogenesis and planar polarity effector complex subunit 2)
- PLXNA4 (plexin A4)
- DCTN1 (dynactin subunit 1)
- RABIF (RAB interacting factor)
- CD8B (CD8 subunit beta)
- IGF1R (insulin like growth factor 1 receptor)
- TRIM43B (tripartite motif containing 43B)
- PLXNC1 (plexin C1)
- PCDHGA5 (protocadherin gamma subfamily A, 5)
- DEFB4B (defensin beta 4B)
- RAB35 (RAB35, member RAS oncogene family)
- FERMT1 (FERM domain containing kindlin 1)
- ADGRE2 (adhesion G protein-coupled receptor E2)
- TIMM8A (translocase of inner mitochondrial membrane 8A)
- SEC22C (SEC22 homolog C, vesicle trafficking protein)
- TLR4 (toll like receptor 4)
- RPS25 (ribosomal protein S25)
- ATF4 (activating transcription factor 4)
- MDM4 (MDM4 regulator of p53)
- MMP15 (matrix metallopeptidase 15)
- SELENOS (selenoprotein S)
- TRIM60 (tripartite motif containing 60)
- ERCC2 (ERCC excision repair 2, TFIIH core complex helicase subunit)
- CPN1 (carboxypeptidase N subunit 1)
- UBE3B (ubiquitin protein ligase E3B)
- CASP8AP2 (caspase 8 associated protein 2)
- SLC25A3 (solute carrier family 25 member 3)
- DPF2 (double PHD fingers 2)
- SHLD2P3 (shieldin complex subunit 2 pseudogene 3)
- TRIP6 (thyroid hormone receptor interactor 6)
- SCAP (SREBF chaperone)
- MXD4 (MAX dimerization protein 4)
- EIF4A1 (eukaryotic translation initiation factor 4A1)
- SLC6A20 (solute carrier family 6 member 20)
- ATP6V1D (ATPase H+ transporting V1 subunit D)
- CLEC4F (C-type lectin domain family 4 member F)
- SLC25A15 (solute carrier family 25 member 15)
- PSMC2 (proteasome 26S subunit, ATPase 2)
- CEACAM22P (CEA cell adhesion molecule 22, pseudogene)
- GADD45G (growth arrest and DNA damage inducible gamma)
- RAB22A (RAB22A, member RAS oncogene family)
- DOCK5 (dedicator of cytokinesis 5)

Gene list: LS513-large intestine
